Organism: Xenopus laevis
Source: Alliance of Genome Resources disease annotations
Evidence codes: IEA electronic annotation

Associated genes (2):
- pax7.L (paired box 7 L homeolog): implicated via orthology, IEA based on PAX7 (Hsa)
- pax7.S (paired box 7 S homeolog): implicated via orthology, IEA based on PAX7 (Hsa)

Disease: congenital myopathy 19
A congenital myopathy that is characterized by infantile-onset of progressive muscle weakness and atrophy associated with scoliosis, variably impaired walking, and dysmorphic facial features and that has material basis in homozygous mutation in the PAX7 gene on chromosome 1p36.
Identifier: DOID:0081351
Synonyms: CMYO19; CMYP19; MYOSCO; Progressive Congenital Myopathy with Scoliosis
Parent terms: is a autosomal recessive disease; is a scoliosis; is a congenital myopathy
